taxol
Homo sapiens, Harmonizome dataset GeneRIF Biological Term Annotations

Set type: biological term
Association: gene-biological term associations from literature-supported statements describing functions of genes
Measurement: association by literature curation

Genes (34):
WWTR1 TLR2 MAP2K7 SPAG5 FOLR1 PLK1 MAPT PTEN CASP10 CCL2 NEK4 MIR143 MTOR CCN1 SGK1 TUBB FADD GAGE7 TWIST1 TP53 AURKA IRAK1 NUCLEOLIN CFL1 CASP3
CHFR RANBP1 TLR6 CCN2 CCND1 BIRC5 CDKN1A NACC1 BCL2
